Organism: Mus musculus
Source: miEAA, GO Annotations indirect mature

microRNAs (178):
mmu-let-7b-5p, mmu-miR-101a-3p, mmu-miR-10a-5p, mmu-miR-10b-5p, mmu-miR-1192, mmu-miR-1195, mmu-miR-1197-3p, mmu-miR-1199-5p, mmu-miR-124-3p, mmu-miR-124-5p, mmu-miR-125b-5p, mmu-miR-129-5p, mmu-miR-133a-3p, mmu-miR-136-5p, mmu-miR-139-3p, mmu-miR-139-5p, mmu-miR-140-5p, mmu-miR-143-5p, mmu-miR-144-3p, mmu-miR-146a-3p, mmu-miR-146a-5p, mmu-miR-146b-5p, mmu-miR-148a-3p, mmu-miR-149-5p, mmu-miR-150-5p,
mmu-miR-155-5p, mmu-miR-15a-5p, mmu-miR-16-5p, mmu-miR-17-5p, mmu-miR-181a-5p, mmu-miR-181b-5p, mmu-miR-181c-5p, mmu-miR-181d-5p, mmu-miR-182-3p, mmu-miR-182-5p, mmu-miR-1894-5p, mmu-miR-18a-5p, mmu-miR-18b-5p, mmu-miR-190a-5p, mmu-miR-1927, mmu-miR-194-5p, mmu-miR-1948-3p, mmu-miR-1954, mmu-miR-1955-3p, mmu-miR-1969, mmu-miR-199a-3p, mmu-miR-19b-3p, mmu-miR-1b-5p, mmu-miR-200b-3p, mmu-miR-200c-3p,
mmu-miR-205-5p, mmu-miR-210-3p, mmu-miR-214-3p, mmu-miR-216a-5p, mmu-miR-21a-5p, mmu-miR-221-3p, mmu-miR-222-3p, mmu-miR-223-3p, mmu-miR-24-3p, mmu-miR-26a-5p, mmu-miR-27b-3p, mmu-miR-2861, mmu-miR-291a-3p, mmu-miR-294-5p, mmu-miR-295-5p, mmu-miR-297a-5p, mmu-miR-297b-3p, mmu-miR-298-5p, mmu-miR-29b-1-5p, mmu-miR-301b-3p, mmu-miR-3058-5p, mmu-miR-3064-5p, mmu-miR-3070-2-3p, mmu-miR-3070-3p, mmu-miR-3076-5p,
mmu-miR-3082-5p, mmu-miR-3085-3p, mmu-miR-3086-3p, mmu-miR-3087-3p, mmu-miR-3089-3p, mmu-miR-3089-5p, mmu-miR-3091-3p, mmu-miR-3093-5p, mmu-miR-30a-5p, mmu-miR-30b-5p, mmu-miR-30c-5p, mmu-miR-30d-5p, mmu-miR-30e-5p, mmu-miR-31-5p, mmu-miR-3103-3p, mmu-miR-3110-5p, mmu-miR-320-3p, mmu-miR-324-3p, mmu-miR-329-3p, mmu-miR-335-3p, mmu-miR-337-3p, mmu-miR-339-5p, mmu-miR-340-5p, mmu-miR-342-5p, mmu-miR-344d-3p,
mmu-miR-344e-3p, mmu-miR-344f-5p, mmu-miR-3470a, mmu-miR-3473c, mmu-miR-3474, mmu-miR-34a-3p, mmu-miR-34a-5p, mmu-miR-34b-5p, mmu-miR-34c-5p, mmu-miR-3572-3p, mmu-miR-362-3p, mmu-miR-369-3p, mmu-miR-374b-5p, mmu-miR-376c-3p, mmu-miR-377-3p, mmu-miR-380-3p, mmu-miR-384-5p, mmu-miR-3967, mmu-miR-410-3p, mmu-miR-425-5p, mmu-miR-429-3p, mmu-miR-465a-5p, mmu-miR-465b-5p, mmu-miR-465c-5p, mmu-miR-466a-3p,
mmu-miR-466b-3p, mmu-miR-466c-3p, mmu-miR-466d-3p, mmu-miR-466d-5p, mmu-miR-466e-3p, mmu-miR-466f, mmu-miR-466f-3p, mmu-miR-466i-3p, mmu-miR-466i-5p, mmu-miR-466k, mmu-miR-466l-5p, mmu-miR-466m-3p, mmu-miR-466n-3p, mmu-miR-466o-3p, mmu-miR-466p-3p, mmu-miR-466q, mmu-miR-467f, mmu-miR-467g, mmu-miR-494-3p, mmu-miR-495-3p, mmu-miR-503-5p, mmu-miR-509-5p, mmu-miR-5113, mmu-miR-5121, mmu-miR-5125,
mmu-miR-5135, mmu-miR-541-5p, mmu-miR-543-3p, mmu-miR-546, mmu-miR-568, mmu-miR-590-5p, mmu-miR-654-3p, mmu-miR-665-3p, mmu-miR-669c-3p, mmu-miR-669m-3p, mmu-miR-686, mmu-miR-692, mmu-miR-706, mmu-miR-709, mmu-miR-712-5p, mmu-miR-743a-3p, mmu-miR-743b-3p, mmu-miR-758-3p, mmu-miR-759, mmu-miR-7a-5p, mmu-miR-7b-5p, mmu-miR-804, mmu-miR-871-5p, mmu-miR-876-5p, mmu-miR-880-3p,
mmu-miR-883a-3p, mmu-miR-883b-3p, mmu-miR-9-5p

microRNA set: regulation of cell migration (GO:0030334)
